GO term: preribosome, large subunit precursor
Species: Candida parapsilosis CDC317
Database: Gene Ontology annotations
Description: A preribosomal complex consisting of 27SA, 27SB, and/or 7S pre-rRNA, 5S rRNA, ribosomal proteins including late-associating large subunit proteins, and associated proteins; a precursor of the eukaryotic cytoplasmic large ribosomal subunit.
Identifier: GO:0030687
Parent terms: is a preribosome
Aspect: cellular component
Evidence codes: IEA electronic annotation

Genes annotated directly (1):
- MDN1 (AAA family ATPase midasin): part of, IEA
